Organism: Mus musculus
Source: Alliance of Genome Resources disease annotations
Evidence codes: IEA electronic annotation; TAS traceable author statement

Associated genes (1):
- Mgat2 (mannoside acetylglucosaminyltransferase 2): implicated, TAS (Mgat2<tm1.1Jxm>) PMID:11805078 | implicated via orthology, IEA based on MGAT2 (Hsa)

Disease: congenital disorder of glycosylation type IIa
A congenital disorder of glycosylation type II that has material basis in an autosomal recessive mutation of the MGAT2 gene on chromosome 14q21.3.
Identifier: DOID:0070253
Synonyms: Alkuraya syndrome; carbohydrate-deficient glycoprotein syndrome, type 2; carbohydrate-deficient glycoprotein syndrome, type II; CDG2A; CDG IIA; CDGIIA
Parent terms: is a congenital disorder of glycosylation type II; is a autosomal recessive disease; is a Metabolic Bone Diseases
